Phenotype: resistance to chemicals: decreased (rhodamine B)
Species: Saccharomyces cerevisiae S288C
Database: Saccharomyces Genome Database phenotype annotations
Parent terms: is a resistance to chemicals: decreased

Genes whose perturbation gives this phenotype (1):
- YOR1 (ATP-binding cassette transporter YOR1): null, classical genetics PMID:17950691
